Organism: Schizosaccharomyces pombe
Source: Gene Ontology annotations
Aspect: biological process
Evidence codes: IBA biological aspect of ancestor; IEA electronic annotation

Genes annotated directly (4):
- abp1 (cofilin/tropomyosin family protein abp1): involved in, IBA
- arc5 (ARP2/3 actin-organizing complex subunit Arc5): involved in, IEA
- bzz1 (diacylglycerol-binding protein Bzz1): involved in, IBA
- shd1 (Sla1 family protein Shd1): involved in, IBA

Further genes annotated to more specific terms (4):
acp1, acp2, cdc12, twf1

GO term: regulation of actin filament polymerization
Any process that modulates the frequency, rate or extent of the assembly of actin filaments by the addition of actin monomers to a filament.
Identifier: GO:0030833
Synonyms: regulation of actin polymerization
Parent terms: is a regulation of actin polymerization or depolymerization; is a regulation of protein polymerization
Regulates: regulates actin filament polymerization
Child terms with annotated genes: negative regulation of actin filament polymerization (4)
